# CTCF_G1E_mm9_3

Organism: Mus musculus (genes given as human orthologs)
Source: Harmonizome dataset ENCODE Transcription Factor Binding Site Profiles
Set type: transcription factor binding site profile
Association: gene-transcription factor binding site profile associations by binding of transcription factor near transcription start site of gene in cell line
Measurement: transcription factor DNA-binding by ChIP-seq

Genes (1635):
SAA3P ASPNAT RBM15B SNHG9 NAPRT PITPNM1 TACO1 SACK1H MARCHF9 DRC10 SUMO3 COPS5 MADCAM1 TNFAIP3 PRSS56 FPGS ELOB CCDC88C RAD51D CSTL1 POLA2 PFN1 POLR2H NTN5 MRPS16
PPA2 MYO1A DTWD2 H4C3 ICAM4 HPS1 CDK17 TMC8 RTN2 DTYMK CRB3 PTPRF RIPOR3 ST6GALNAC6 UPF3A MIR92B PSMC3IP TPD52L1 SOCS3 XTBD1 ZC3H10 SUFU C1R ZNF593 RBAK
SPSB2 SMIM12 HSD3B7 OLFML3 GPRC5B PDCD2L LRRC45 KBTBD13 ZBTB48 SCAP MTMR6 NDUFA6 APOL2 SF3B2 RNF214 VPS37D SAP25 RFFL SMPD4 RHBDF2 GUCA1B MYO1H SLC12A9 ATXN1 PCNT
TCP11 TRAF5 TRAPPC3 MCM3AP ZNF786 WDR38 LTB4R2 DSTYK ENOPH1 FAM227A CPZ CRISP2 KCNK13 MAN2B2 KLC3 RNASEL SARS2 MTHFD2 C9orf40 RPL27 TMTC2 PIP5K1C SLC25A23 SEC14L1 C11orf86
DDX47 ECT2L GNAT1 TYW3 C8orf82 LGR6 B3GALT6 ARHGAP9 USH1G AP1M2 EPHA1 HCRT EXOG KCNJ11 SH3BP1 EHD2 CHD1L LIF RAB3IP ALKBH7 PLXDC1 ACCSL B4GALNT1 SNORA44 LYL1
SNORD95 FAM241B OCM GIPC3 NUDT5 SNORA78 COX15 COG1 SNRPD1 NCK1 SPATA20 LRRC59 NOL9 RPLP1 H3-3B FAM174C PIGZ AHCYL1 GFM1 MTF1 CCIN EFNA4 CBLC FBL ADPRHL1
TIRAP KDM1A RPS6 TMEM50A LRRC24 RPP25L ABCA2 ACTR1B ARL5C WWOX CDH10 SPIN1 RILP RPLP0 TNK2 DNMBP TAAR9 CACYBP ARPC3 NOB1 SNORD15A PENK TPR TBX6 RPGRIP1L
PEX7 MAP7 C16orf90 SCO2 FANCA TPD52L2 DNAJC11 PTPN7 AKAP8L MCPH1 INTS1 RCOR1 PLEKHB1 DENND6B ATP6V1D RHOT1 TPRG1L TCEA2 SNORA16A H2AZ1 CFAP276 INTS14 CEP70 LYZL6 POLR2F
RBM48 ING5 HSH2D ESPN ATP5MC2 PDLIM7 H2AC13 MTFMT MAPK14 NPDC1 COX19 AZI2 EIF3G DGCR6 CCNY MIR19A TPGS1 RFX7 RCOR2 PIDD1 ARF5 RFWD3 APOBEC3B UQCRC2 RPL32
TMOD4 ZNF821 RPL11 SCARNA2 NFX1 CCDC110 PIH1D1 GFI1B RBM4B TSPAN1 NFKBIA ELAPOR1 FOXD2 PKLR HES2 MESP1 NARF FAAP20 M6PR SLC25A22 EXT2 AP5S1 PPM1F SPRYD4 WDR76
PIEZO1 NRXN2 PIGY YJU2 CHADL NOP56 DIP2B NFKBIL1 KDM3B NDUFC1 DOP1A PLXNC1 LSM11 SNORD1C ANKRD6 FAM89B NDUFA13 EFNB2 SLC6A4 AGO2 NIT2 PPIF PAFAH2 CDC73 TSEN2
HROB CDC42EP2 RABAC1 QTRT2 DNMT3L CSK SNORD96A NPFF MSH4 MTRES1 BCL2 MS4A10 LRRC3C PLBD2 SNAI1 ITGA4 TOX4 ALDH16A1 DHRS4 RAN NCKAP1 GNG10 RNF126 DPYSL5 ALDH18A1
MRPL38 TNNI3 MMAA JRK FMOD MEGF8 NCKIPSD ABCC8 PRODH2 DHX9 TRPC4AP KLC2 B3GAT2 PCP4 TASP1 ZZZ3 PPP1R9B SNORD99 VTI1A SORCS2 RBM45 CHCT1 OTUD3 PCNA MIR129-1
RABGGTA TRAF7 RFC2 MED20 MED4 RNF215 CHP1 CLEC4G FUT7 TSC22D2 SNORD15B PLK4 SLX1B OXLD1 ZC2HC1C INPP5E BOLA3 ARMC7 TLCD1 TMEM82 DAND5 PHOSPHO2 TINF2 TCHP IRAK3
NEMP1 TFEB ERMP1 PDK2 EDN1 PPFIA3 HEPACAM2 CEP85 MIPEP NDUFAB1 ANKRD46 UPK1A BLVRB RRP1 MARS1 FBXL15 MCM5 CERCAM RPS2 PLCD3 SNORD110 TPBGL SCRN2 IL3RA NEFH
MYH11 ITGA8 EMP3 CROCC AHSA1 MED13 SLC52A3 KCTD18 GNPTAB PDRG1 AURKAIP1 ADNP R3HCC1 SMC3 TTLL6 EEF2KMT ADK PHYH LAMA5 TRIM46 PPP1R14A FBXO6 CTDSP1 MICAL3 ISG20L2
SLC9A1 RNPEPL1 GYS1 CRH CDH24 AP5B1 NME6 ARL8B GLYCTK PLCB3 BRK1 HOXD12 B4GALT7 NBN SNORD52 TLR1 PLCL1 LRRC71 ABHD18 EXTL3 RTCA NDUFS2 INTS15 RBM17 IQGAP2
GOT2 SUDS3 SNORD82 DECR2 BAZ2A TMEM11 NEUROG2 UTP3 POLD2 ALDH7A1 CDC14A AMH SDAD1 PRDX1 UTP6 RPL26 MPND PSTK ABTB2 HSP90AB1 TMEM87B PCDHGB3 MAPK9 B3GLCT GDA
FOXS1 OCEL1 LTB COPG1 LAMC1 DYNC1LI2 HBQ1 GAA SNX15 ILF3 RBM22 SLC30A5 FGF19 CCDC83 COG2 HS1BP3 HSPB9 GET1 RPL5 KLK10 SMIM13 RRS1 ATP5F1B ANKLE1 IGFBP4
RASD1 OVCA2 POLR3A BBS1 TESK2 PGGHG LACTBL1 AKT1 GBP3 COPS7A TCTN3 MIR24-2 PIGO RASAL1 GATA3 TMED4 SRSF2 ATOH8 MYO3B ACTR1A HNRNPAB PHRF1 RACK1 CDIPT WDR37
NLE1 SLC30A1 MIR20A MSRA PDZD9 RHBDD2 FBXO7 CRB2 MIR449C EID2 RAD51AP1 ZMYND10 PCSK7 P2RY6 SNORA7A GATB DCTPP1 POU2F2 TRIM50 NHEJ1 RASGRP2 CDC16 SNORD93 CRBN TEX22
PCDHGB7 HNRNPH1 AMIGO3 ATP5MJ ABCC5 CFAP77 CAMTA2 PLIN3 TP53 MIR27A RPS3 OTOS LETMD1 ZNF398 KCTD6 FAF2 PTMA TAMM41 NOP10 DBNL TRPM5 CLCN2 MARCKS CUL5 DDX46
ATOSB DGAT1 RFC5 USB1 SNORA75 SENP3 MIF4GD NOMO1 TGFB1 NIPAL3 IRS2 ITIH1 MIR615 TPRKB DHX16 NOC3L RAB37 SOX6 ITPK1 SAMD9L KIFAP3 TMEM106C TCAF2 PARP3 ANKRD52
SYT8 CD276 FHIP2A RWDD3 CNNM2 MIR425 HDAC10 UBE4A APBA1 UBR3 SNRPE FKBP2 INHBE UPK2 H2AC25 RALGDS PEX10 TRAPPC5 KLF1 SLC43A2 KXD1 KRTCAP2 FAAP100 H2BC13 CACNB3
TRAM1 DUOXA1 EXD1 EID2B ANGPTL6 ERFE NEK8 DCTN1 DNAJB2 RRM2 TEDC1 PIGV MTTP HES1 TIMM21 EXOSC8 DUSP28 EMILIN2 SNORD32A GRK2 HES6 GCLM CABIN1 TELO2 PGM3
GRM8 SNORA19 MYOG PPM1N CCR4 CNEP1R1 PRKAG1 MAP4K5 DTL YBEY ATG101 ALDH5A1 AAMDC LTBP4 SNORD83B TUBB4A BICDL2 TRRAP MAST1 ZBTB34 ZFP91 ZCCHC4 LGI4 ANKRD2 RAB27A
SNORD33 ALDH8A1 RFC3 SCPEP1 PSMD6 TESK1 AKAP14 GDF5 EIF3F LRRK1 NMUR1 CTSO PPARD BAZ1B RAPGEF1 FDXACB1 MND1 ACHE SSH2 ZNF341 KIFC2 LSM4 FFAR1 SLC35E4 ZNF335
SFPQ TMEM44 TMEM201 DNAH2 REV1 P2RY13 IFIT2 SEC24C GCC1 ZNF219 NPM3 ASGR1 SLC10A4 UCHL3 GMFG STK4 C1QA MAPKAPK3 APOA1 ARID3A TANGO2 PARP9 TGFA NECAP2 MAPK3
MLST8 METTL2A ERLIN2 SUPT16H BHLHE40 DDX20 HOXC5 LMTK2 KIDINS220 CORO2A PIERCE1 DUSP23 FITM2 MIR17 NPR2 POLR3E TTYH1 EPHB1 CELF5 SCNN1G TK1 RAB32 CFAP210 DDIAS LIMD1
CD55 POLR2I CFAP68 RIN1 MICAL2 MIR2861 NIBAN3 RMND5B ATAD2B CNNM4 CDK6 IAH1 LAMTOR2 SERPINB1 DNAJC22 WBP2 FTO SSPN RPL37 TMEM170A SLC17A7 BPI TGFB1I1 GRN NSMCE4A
AP3M1 H1-6 RNF139 GNG7 PPP5C B3GNT9 AMN TMEM141 LRRC15 DALRD3 POLE AANAT CIZ1 SMAP2 ADPRS CXCR1 NES KRTAP10-7 RNF43 ERMARD PPP2R2D RWDD2A MAPT SIRT7 OAT
REX1BD RSF1 ENTPD6 CATSPERZ DHX8 MRPL17 SECISBP2 REPS1 TTC9B PTMS MAN2A2 NDUFAF4 COX14 PGA5 CYREN UBE2T TAP2 FAM187B PDXP RCC1 SACK1D TM7SF2 NDUFA12 STAT6 GLIPR2
CORO1C GARIN1A ZNF560 NGFR ATP6V1G2 UNC45A LTBP2 ERBB3 LOC646862 EIF2S1 UBA2 CRLS1 RUBCNL CIDEB C4orf46 SNORA17A MIR484 USP22 ZNF251 INKA1 LRRC66 BTNL10P EHBP1L1 COL13A1 TSSK6
GPN2 DAPK3 MARF1 CNIH1 SPAG1 ALS2 DUS3L TGFB3 SLC2A4 C22orf23 DNM1 URAD GTF3C6 BOLA2 CARS2 PPDPF POLR2J ZNF764 RPL36 PPP2CB CDC42BPG RPS26 TMEM220 GTF2H2 DEF8
ASL NEU1 ABLIM3 BBS10 BMS1 TJP3 STOML1 RAB2B OR6S1 BCL6B ACRBP CASP2 DUSP16 NFKB2 RBPJL SAMD4B VAV2 EEF1A1 SLITRK5 FES NOP14 IFT46 SRD5A3 PSORS1C2 ZNF319
FAM50B SLC35B1 RAC3 SLC25A45 NUDT8 PMPCB ERH UBE3D USF2 MELTF POLR2C VPS36 PXN MEAF6 ARRDC1 S1PR4 CSNK2A2 IDNK NOP9 SNX19 MED11 TMEM14A MATCAP2 CDKL4 GNAI3
MYOZ1 RTN4 SNORA64 SCD5 CLU UBE2Q1 FAM167B SLC41A3 CCDC71L CDC123 INO80D PTPRE CENPC ZDHHC18 ZFTRAF1 KMT5B CTXN1 CYBRD1 ATP8B2 EEF2 MXD3 ATG9B LPCAT4 FBXO30 PTK2B
WDR18 MTX1 SNAPC5 PPOX ETFDH LRRC41 TMEM270 ZFTA SLC35B2 TSPOAP1 GLOD5 PATZ1 DYNLT2 HSD17B14 GJC2 BBC3 PDS5B CREBL2 FAM133B CIMIP5 RSAD1 NAGPA UBQLN4 FBXO34 KDELR1
CIAO3 GEMIN4 MFAP1 FLT3LG PIGC CPLANE2 ARID2 CBL USP2 DNPEP SP7 KHK UBTF HJURP FAM3C PMM1 EFNB1 MIR18A NABP2 KRTAP6-1 LSMEM1 HSCB FIG4 DET1 ACSS2
MYL6 TIPE2 GPAA1 FBXO42 TMEM92 NOL7 MRPS33 CD300LG ZMYM5 BCL2L1 FAM161A COIL RARS1 KANSL1 OR2AG2 FAM171A2 DRC12 PARL SH3BP5 SNORD35A CHEK2 ARK2N RPGR CSHL1 CCDC59
VEGFA RNF14 ALG10B RPS10 DPP8 MAGIX SYNGR1 WNT7B FBXL22 DOK4 MSH3 ISLR2 PPFIA4 FADS2 ATXN7L1 COX17 BRD7 VPS4A TIGD2 IRF5 TOR1AIP2 ZBTB45 DDX18 MRPS12 PRCP
TRIP10 NECTIN2 PYROXD1 AARS2 MLF2 IRF9 STIM1 PYCR3 RRBP1 SMIM5 SNRNP25 TLR6 GORASP2 SH3GLB1 UCK1 NAE1 KLHL11 ADCY7 CD2BP2 UTP25 WDFY2 TOR2A RPS29 NOTUM ODF2
SLCO5A1 MATCAP1 GABPB2 RPL8 DNAJB9 ELF3 RPS3A COMMD1 TDRD12 SLCO2B1 SLC25A37 MSANTD1 HM13 MIR191 ARRDC2 FIMP1 SH3GL1 CHRM1 RDH10 HECTD1 TEX264 SDF4 MIR449A MIEN1 FADD
PIP5KL1 EDRF1 ARHGAP39 ARMC5 COMTD1 GALT GINS4 GRK4 CEBPB ALKBH2 PHYKPL TAF1C ATP6V0E2 POLR1F RIMBP3 ACTB GNPDA1 DNAJB5 HMG20B ZC3H7A EFNA1 SAAL1 RRP9 ADSS1 SNORD37
RUVBL2 CFAP97D1 NDUFB10 HIF3A RALGAPB PINK1 MIR3960 TSC1 THAP11 RHOG SLC25A28 POM121 EGR1 POMK GIMAP3P ASB6 RELT HCRTR1 TRIM69 EXOSC6 CENPS PTPN2 NME1 VIPAS39 TRIM6-TRIM34
ANKRD39 SPATA33 LHX9 HDDC3 BSG TP53RK MGST3 GZF1 RPP14 MUS81 AP1M1 CCR10 TMEM260 GADD45GIP1 CRYZ SACK1E ADGRF3 NUP133 C1QBP NLRX1 MXD1 SLC12A3 UBE2L6 ATL1 RNF41
TFAP4 ALG5 ZNF761 MYC RPS17 DENR GVINP1 DTNBP1 NCEH1 ARPC5 AOC2 TSTD3P MIR449B SNHG12 RPL7L1 CNN2 GRINA BTBD6 RINT1 ABHD8 ERCC1 CDK5RAP3 CLCN4 MIR375 FAM178B
ATOSA MRPL53 PTS LRP10 TUBB DHRS1 MAFA SPART PRMT3 HOXC10 LIMK2 DENND2B CSPP1 WDR41 UBE2E3 ZC2HC1A CSF3 KIF1B WRAP53 MFSD8 MRPL23 RPL41 KCNA7 CELF1 HNRNPDL
TRMO TEX261 DERA YTHDF2 UCKL1 RAB13 RPS5 COL9A2 CNPPD1 PTPRU COL1A1 API5 PCBP2 SLC25A38 SMARCD1 PCDHGA11 CEP120 SIK1 LSR CXXC1 STK11 WDR70 ZNF638 MTERF1 PLEKHG5
EHD1 METTL25 ZNF3 JUN PRPF18 LMO1 GGT7 AQR TMEM62 KCNK4 KPTN ESCO1 STX3 CTHRC1 PKN3 FEM1A TMEM191C ANGPT4 KIF23 CYP2W1 SMIM1 FERMT3 OCSTAMP COX6A1 SLC4A9
ANKRD13D SPR LRRN3 NYAP1 PABPC4 RPS14 ADCK5 GOLGB1 ATP6V0D1 PCDH7 SNHG7 TOP1MT SERPINB9 SBF1 RAB12 ASCL5 STPG1 LOC100505767 ZC3H14 PCDHGB6 CENATAC PTGR1 FMC1 PPM1J NDUFAF3
RASL10A CHD9 PNISR ARRDC3 U2AF2 AFMID GIGYF1 PRPH PLPP5 RPL18A TBCB TMEM95 TOR1AIP1 THBS3 BCLAF3 THUMPD2 SCAF8 SLC48A1 AGO1 AOX1 PEX5 NGDN RCC2 DLK2 PPP3R1
RXFP3 SLC39A13 TAS1R1 MRPL34 IRAK1 HASPIN ADAMTSL5 MYCL MEAK7 PALM PAXBP1 CBFA2T3 FAM131B MIR143 TIMM22 FZD5 VPS35L CACNA1S B9D1 YBX2 PRMT2IP ANGPT1 HGFAC B3GNT8 MYL11
PPP1R13L ART4 BCAS2 GPR108 CCDC191 AGFG1 GGA1 PXMP2 DUSP3 TTC7B ABCB8 CIROZ NUDT17 TRIB3 USP42 MRM2 PRPSAP1 KLF16 STUM TGM2 NAT8 APLF SLC36A1 BPTF METTL21A
EDAR HOOK2 TSPAN18 CDC34 SIK2 ERP27 NPR1 H2BC26 MUC1 PDZD7 POP7 MISO1 C1orf52 RETREG2 MPP2 RASA4 RRH PIM1 TIMCC TOMM40L KLHDC10 CPSF1 KIF20B TENT5B CFAP52
RYR1 BDH2 ACBD4 TSEN54 ELN ADSL ZDHHC6 MYRF SOCS1 PEX1 CCDC124 CABP1 SH2D4B SNORD34 BAMBI SLC5A5 SMIM8 CDK2AP2 WIF1 DGKZ SCAF11 ATP5ME GOSR1 MDM2 ADRM1
PLXNA1 ZBTB33 SCAI RAB5IF FUCA1 LPCAT3 SNORA61 MFSD11 NOL4L ECHDC1 POLD1 AP4E1 FNDC8 NXPH1 HOMER3 ARL2 MYO7A CARM1 NUDT1 AP1B1 ENDOV MED23 GASK1B CLPB NCF1
NCBP3 NT5C1A BECN1 RHOF STAG2 ZNF639 AIRE FERRY3 ARHGDIA CYP21A2 SPNS1 DDAH2 MIR3065 ESR2 PRSS41 TAPBP NOL11 SDF2L1 RDH11 UQCRC1 TMEM167B ADRA2B KPNA6 SLC39A9 IFT38
TBC1D7 OMA1 ANP32B H3-3A JAGN1 NPL SF3A3 NKIRAS2 C1RL STXBP3 TRPV2 RBIS TKFC SRCIN1 NEMP2 GDF15 CGNL1 GADD45G SLX9 METTL25B DTD1 ABCA1 PAGR1 ISCU SLAIN2
DENND4B TTC5 TRAPPC3L ZPBP MAT2A MRGBP ORAI1 CIBAR2 DHX58 TBC1D9B KCTD11 PEAR1 AAAS LYRM9 DHFR VARS2 DACT3 TMEM163 RNF216 SIX5 STRA13 DLX2 RPL10A POP5 DIAPH1
NPC1 DAZAP2 CBY1 UQCRH CCDC137 EGR2 SRP9 DUSP1 TRMT10A COL14A1 SPAG7 CCDC97 KATNBL1 SFXN3 BAK1 APOB TPH2 DTX3L NHP2 ELF4 DUSP12 DHRS13 TAB1 PLEKHG2 PSMD1
ETS2 MC1R DPH7 GRK5 MMP17 TENT5A SCARA5 UBB RPS16 CCDC102A ABCA3 SLC33A2 PLEKHO2 STAG1 ODR4 RPL7 ZMYM2 PSMB4 MIR338 MIR718 PGAM5 CAB39 SIK3 WFDC9 RAI1
MIR145 KIFC1 ZNG1A FAM220A ANKRD13B PPY DAPK2 NR6A1 ALKBH4 PEX26 DNAJB14 MAPK1IP1L H4C11 RAE1 FOXA1 OGFOD2 MTHFD1L TSFM ABT1 IRAK2 CEP164 ARTN MAN2C1 RMND5A CDK9
TAFA2 CASKIN2 MC5R XYLB MARCKSL1 PSMC6 MRM1 ALOX12P2 RPL13A PAIP2 PITPNC1 GLI1 VPS18 TREX1 MRPS2 C16orf46 ZNF746 HIF1AN KMT2B C1orf35 FCHO2 PPP6R2 AJM1 NDUFV1 DSCR8
KAZALD1 FCHSD2 TMPRSS9 SPRY1 TANGO6 PTPRVP DIP2A NIFK ASIC1 IDUA RPL38 HCN3 KLHDC9 SMCO1 MTFP1 PABPC1 CTCF WSB2 SLC25A5 PRSS57 NIPSNAP2 SEMA4C APMAP PLEC QTRT1
HSD17B6 LMBRD1 APOLD1 NXPE4 CHMP1A INTS7 GNG8 ABR BYSL CUTC
